Organism: Homo sapiens
Source: miEAA, miRBase Seed family mature

microRNAs (1):
hsa-miR-636

microRNA set: GUGCUUG
